# sinoatrial valve development (GO:0003172)

Organism: Homo sapiens
Source: miEAA, GO Annotations indirect mature

microRNAs (58):
hsa-miR-1231 hsa-miR-1246 hsa-miR-1277-5p hsa-miR-1292-5p hsa-miR-148a-5p hsa-miR-183-5p hsa-miR-190a-3p hsa-miR-200b-3p hsa-miR-200c-3p hsa-miR-204-5p hsa-miR-211-5p hsa-miR-24-1-5p hsa-miR-24-2-5p hsa-miR-3074-3p hsa-miR-3128 hsa-miR-3129-3p hsa-miR-3201 hsa-miR-339-3p hsa-miR-3613-3p hsa-miR-3658 hsa-miR-3667-3p hsa-miR-429 hsa-miR-4318 hsa-miR-4470 hsa-miR-4471
hsa-miR-4668-5p hsa-miR-4693-5p hsa-miR-4711-3p hsa-miR-4720-5p hsa-miR-4755-5p hsa-miR-4768-5p hsa-miR-4791 hsa-miR-4799-3p hsa-miR-5004-5p hsa-miR-5006-3p hsa-miR-5011-5p hsa-miR-5088-3p hsa-miR-511-5p hsa-miR-5583-5p hsa-miR-5585-3p hsa-miR-5588-5p hsa-miR-5708 hsa-miR-623 hsa-miR-642b-5p hsa-miR-6771-3p hsa-miR-6780a-3p hsa-miR-6809-3p hsa-miR-6833-3p hsa-miR-6845-3p hsa-miR-6868-5p
hsa-miR-6873-3p hsa-miR-6881-3p hsa-miR-7111-3p hsa-miR-8059 hsa-miR-8076 hsa-miR-8084 hsa-miR-877-3p hsa-miR-892a
